positive regulation of odontogenesis
Homo sapiens, miEAA, miRPathDB GO Biological process mature

microRNAs (3):
- hsa-miR-125a-5p
- hsa-miR-130a-3p
- hsa-miR-29b-3p
